Organism: Homo sapiens
Source: miEAA, GO Annotations indirect mature

microRNAs (6):
hsa-miR-6867-5p, hsa-miR-1-3p, hsa-miR-21-5p, hsa-miR-6818-5p, hsa-miR-574-5p, hsa-miR-451a

microRNA set: maternal process involved in parturition (GO:0060137)
